Organism: Macaca mulatta
Source: Gene Ontology annotations
Aspect: biological process
Evidence codes: IEA electronic annotation

Genes annotated directly: involved in, IEA (8):
PABPC1 IGF2BP1 HNRNPU PAIP1 CSDE1 SYNCRIP DHX9 HNRNPD

Further genes annotated to more specific terms (2):
- TOB1 (transducer of ERBB2, 1)
- TENT4A (terminal nucleotidyltransferase 4A)

GO term: negative regulation of nuclear-transcribed mRNA catabolic process, deadenylation-dependent decay
Any process that stops, prevents or reduces the frequency, rate or extent of nuclear-transcribed mRNA catabolic process, deadenylation-dependent decay.
Identifier: GO:1900152
Synonyms: down regulation of deadenylation-dependent mRNA decay; down regulation of mRNA breakdown, deadenylation-dependent decay; down regulation of mRNA catabolic process, deadenylation-dependent; down regulation of mRNA catabolic process, deadenylylation-dependent; down regulation of mRNA catabolism, deadenylation-dependent; down regulation of mRNA catabolism, deadenylylation-dependent
Parent terms: is a regulation of nuclear-transcribed mRNA catabolic process, deadenylation-dependent decay; is a negative regulation of mRNA catabolic process
Regulates: negatively regulates nuclear-transcribed mRNA catabolic process, deadenylation-dependent decay
Child terms with annotated genes: negative regulation of nuclear-transcribed mRNA poly(A) tail shortening (2)
